resistance to chemicals: increased (anidulafungin)
Saccharomyces cerevisiae S288C, Saccharomyces Genome Database phenotype annotations

Parent terms: is a resistance to chemicals: increased

Genes whose perturbation gives this phenotype (1):
- FKS1 (1,3-beta-D-glucan synthase): unspecified, classical genetics, 16-fold elevated minimum inhibitory concentration (MIC) PMID:18443110
